Relations of Homo sapiens TUBA4B in MSigDB transcription factor motif sets, through Pathway Commons

TUBA4B has its expression controlled by ARNT; CUX1; ITGAL; JUN; MAFG; MAX; MAZ; MEF2A; MYC; MYOD1; NFE2; NFE2L1; NFE2L2; PAX4; REPIN1; TBP; TCF12; TCF3; TFAP4; ZEB1.